# Kanzaki disease

Organism: Homo sapiens
Source: Alliance of Genome Resources disease annotations
Evidence codes: IAGP association of genotype and phenotype

A Schindler disease characterized by adult-onset of angiokeratoma corporis diffusum and mild intellectual impairment that has material basis in homozygous mutation in the gene encoding alpha-N-galactosaminidase (NAGA) on chromosome 22q13.

Associated genes (1):
- NAGA (alpha-N-acetylgalactosaminidase): implicated, IAGP

Identifier: DOID:0112319
Synonyms: alpha-N-acetylgalactosaminidase deficiency adult onset; Alpha-N-acetylgalactosaminidase deficiency type 2; alpha-N-Acetylgalactosaminidase Deficiency, Type II; NAGA deficiency type 2; NAGA Deficiency, Type II; Schindler disease, type 2
Parent terms: is a Schindler disease
